microRNA set: STEAP3
Species: Homo sapiens
Database: miEAA, miRTarBase mature

microRNAs (33):
- hsa-miR-92a-3p
- hsa-let-7b-5p
- hsa-miR-6128
- hsa-miR-4488
- hsa-miR-4283
- hsa-miR-16-5p
- hsa-miR-1275
- hsa-miR-3689d
- hsa-miR-5197-5p
- hsa-miR-3173-3p
- hsa-miR-98-5p
- hsa-miR-7854-3p
- hsa-miR-1299
- hsa-miR-6846-5p
- hsa-miR-6751-5p
- hsa-miR-24-3p
- hsa-miR-4665-5p
- hsa-miR-4437
- hsa-miR-6803-5p
- hsa-miR-4697-5p
- hsa-miR-518c-5p
- hsa-miR-296-3p
- hsa-miR-7109-5p
- hsa-miR-6891-5p
- hsa-miR-760
- hsa-miR-6851-5p
- hsa-miR-92a-1-5p
- hsa-miR-3978
- hsa-miR-1237-5p
- hsa-miR-6848-5p
- hsa-miR-8057
- hsa-miR-6822-3p
- hsa-miR-875-3p
